Gene list: Trachoma
Species: Homo sapiens
Database: Harmonizome dataset DisGeNET Gene-Disease Associations
Description: A commensal bacterial infectious disease that results_in infection located_in eye, has_material_basis_in Chlamydia trachomatis (A, B, Ba and C serovars), which is transmitted_by contact with eye discharge from the infected person and transmitted_by congenital method. The infection causes eyelid to turn inward which makes eyelashes to scratch the cornea. (Human Disease Ontology, DOID_11265)
Link: https://www.disgenet.org/browser/0/1/0/C0040592
Set type: disease
Association: gene-disease associations curated from genetic association studies
Measurement: genetic association by data aggregation from genome-wide association and other genetic association studies

Genes (36):
- CCL2 (C-C motif chemokine ligand 2)
- CRP (C-reactive protein)
- CXCL8 (C-X-C motif chemokine ligand 8)
- EBI3 (Epstein-Barr virus induced 3)
- FBXW7 (F-box and WD repeat domain containing 7)
- FOXP3 (forkhead box P3)
- HLA-A (major histocompatibility complex, class I, A)
- HLA-B (major histocompatibility complex, class I, B)
- HLA-C (major histocompatibility complex, class I, C)
- HLA-DRB1 (major histocompatibility complex, class II, DR beta 1)
- HP (haptoglobin)
- IL10 (interleukin 10)
- IL10RA (interleukin 10 receptor subunit alpha)
- IL13RA1 (interleukin 13 receptor subunit alpha 1)
- IL13RA2 (interleukin 13 receptor subunit alpha 2)
- IL15 (interleukin 15)
- IL17A (interleukin 17A)
- IL18R1 (interleukin 18 receptor 1)
- IL1A (interleukin 1 alpha)
- IL1B (interleukin 1 beta)
- IL1RN (interleukin 1 receptor antagonist)
- IL4 (interleukin 4)
- IL6 (interleukin 6)
- KIR2DL2 (killer cell immunoglobulin like receptor, two Ig domains and long cytoplasmic tail 2)
- KIR2DL3 (killer cell immunoglobulin like receptor, two Ig domains and long cytoplasmic tail 3)
- KLRC2 (killer cell lectin like receptor C2)
- LMLN (leishmanolysin like peptidase)
- LYVE1 (lymphatic vessel endothelial hyaluronan receptor 1)
- MMP9 (matrix metallopeptidase 9)
- MSMB (microseminoprotein beta)
- MST1 (macrophage stimulating 1)
- OR10A4 (olfactory receptor family 10 subfamily A member 4)
- RBM45 (RNA binding motif protein 45)
- SEPTIN1 (septin 1)
- TMPRSS13 (transmembrane serine protease 13)
- TNF (tumor necrosis factor)
